Gene set: Proteins Involved in Periodontitis
Species: Homo sapiens
Database: Enrichr library Elsevier Pathway Collection
Set type: genes taking part in a curated pathway
Resource: http://www.transgene.ru/disease-pathways/

Genes (61):
ADIPOQ, AGER, AQP1, ATP6AP1, BSG, C5AR1, CAMP, CCL5, CCR5, CD14, CRP, CTSC, CTSK, CXCL8, EDIL3, EDN1, ELANE, F2, F2RL1, FGF2, HGF, HMGB1, HSPD1, IFNG, IL10,
IL17A, IL18, IL1A, IL1B, IL1RN, IL4, IL6, MMP1, MMP13, MMP2, MMP3, MMP8, MMP9, NAMPT, NFE2L2, NLRP3, NOD1, NOD2, NOS2, NR3C1, PLG, POSTN, PPARG, PTGS2, SERPINE1,
SFRP1, TGFB1, TIMP1, TIMP4, TLR2, TLR4, TNF, TNFRSF11B, TNFSF11, VDR, VEGFA
